Organism: Homo sapiens
Source: miEAA, miRPathDB GO Molecular function mature

microRNAs (5):
- hsa-miR-580-3p
- hsa-miR-885-5p
- hsa-miR-653-5p
- hsa-miR-7151-5p
- hsa-miR-4790-3p

microRNA set: glutamate dehydrogenase [NAD(P)+] activity
